PDGFRB (platelet derived growth factor receptor beta)
Homo sapiens, KEA3, HIPPIE library

Content: binding partners from HIPPIE

Interacting proteins (141):
CGRRF1, SHC1, JAK2, MYO1E, BCAR1, PTPRG, SH2B2, STAT5B, PDCD6IP, NCK2, PTK2, PDGFRA, PPM1L, PTPRC, DEPDC1, FGF1, TYK2, ATP6V0C, EPHB1, NTRK1, BMPR1A, GRK2, ABL1, HUS1, PIK3R3,
SOCS1, ANKLE2, PIK3R2, PTPN22, ABCD4, STAT5A, PTPRE, NCK1, IL1R1, GRB2, PTEN, JAK1, FNDC3A, CLTC, ACVR2B, HELLS, RNF4, PDE3B, STAT3, PLCG1, UBB, KDR, SNX2, BCLAF1, VEGFB,
ABL2, FYN, BAG1, PTPN11, ZZEF1, LRP6, PIK3C2B, VEGFA, ITGB3, CBLB, CBL, PDAP1, SRC, FGF13, SHB, PTPRO, PTPN6, EGFR, PTPN12, PLCG2, HSP90AA1, ETV6, FGF7, FOXK1, CRK,
FRS2, NEDD4, PRKCD, PDGFC, PDGFRB, GRB10, CTDNEP1, TRIP6, PDGFA, GRB7, SNX1, PTPRJ, KLHL12, CAV3, SLA, PDGFB, ATR, NHERF2, YES1, VAV3, NHERF1, HSP90AB1, PDGFD, FGD6, HIP1,
FOXK2, S1PR1, FGFR1, ERRFI1, EIF2AK2, LAPTM4B, ARHGEF7, COPA, VAV1, PIK3R1, HCK, KRAS, FER, CRKL, PRDX2, SNX4, STAT1, TPTE, SH3KBP1, PTPN2, IRF8, PTPN1, ARAF, RAF1, FGF2,
GRB14, MFGE8, VAV2, LCK, RASA1, COPB1, HGF, MYC, CAV1, PTPRR, TNK2, TYW1, PTPRB, PTPRK, PIK3CA, GAB1
